Organism: Drosophila melanogaster
Source: Alliance of Genome Resources disease annotations
Evidence codes: IEA electronic annotation

Associated genes (1):
- Elp2 (Elongator complex protein 2): implicated via orthology, IEA based on ELP2 (Hsa)

Disease: autosomal recessive intellectual developmental disorder 58
An autosomal recessive intellectual developmental disorder that has material basis in homozygous or compound heterozygous mutation in the ELP2 gene on chromosome 18q12.
Identifier: DOID:0081220
Synonyms: ELP2-RELATED CONDITION; ELP2-RELATED DISORDERS; INTELLECTUAL DISABILITY, AUTOSOMAL RECESSIVE 58; Mental Retardation, Autosomal Recessive 58; MRT58
Parent terms: is a autosomal recessive intellectual developmental disorder
